639V
Homo sapiens, Harmonizome dataset CCLE Cell Line Gene Mutation Profiles

disease: carcinoma, transitional cell (Cell Line Ontology, CLO_0001448)

Set type: cell line
Association: gene-cell line associations by mutation of gene in cell line
Measurement: gene mutation by hybrid capture sequencing

Genes (276):
SLC45A3, SIK1, GRK5, RNASEL, RASA1, FRS2, ABI1, KTN1, SACS, NOTCH4, CREBBP, LMTK3, VEGFC, PLEKHA5, NEDD9, ARHGEF10, NUAK1, TLK1, PRKD2, CLTCL1, PLD1, MAST2, PDZRN4, PIK3CA, GRIN2B,
TOE1, MAP3K1, KRAS, TMEM123, MAML2, FGFR3, GUCY1A2, MAML3, KLK7, CDK5, RPS6KC1, TRRAP, VAV1, SP1, AXIN2, GLI2, NOTCH2, STK26, GRIA3, TNRC6B, PPP3CC, RGL1, GPHN, DVL1, PPM1E,
ALPK2, TLE1, STAT5B, JAG1, ITPR2, TOX, CAD, STRN4, ADGRB3, TYK2, MYO3A, PIK3C2B, FNBP1, NUMA1, ILK, LRP2, MAP3K6, PKHD1, DYRK4, NRBP1, OMG, MYT1, CHD1, TNFRSF1B, TTN,
AXL, STK10, NPM1, PDK2, PRKG1, MAPK3, AR, EPHA4, GUCY2C, HIPK1, CHD5, MYLK, ROS1, PAX3, BICRA, NOVA1, ADAM17, PIP5KL1, FKBP1A, FLI1, MSH6, PTPRT, LMNB2, AMHR2, KDR,
TOP1, TRIM28, SOS1, IL6ST, MARK1, TRIO, DDB2, NEK3, TRPM6, PHOX2B, ADAMTS19, MAP3K19, CAMKK2, VRK1, CNTN6, PIP4K2A, PSEN1, IL1R2, KAT6A, EIF2AK4, PDGFRB, CHN1, ACVR2B, NPAP1, WNK1,
MCM4, TRPM7, STK39, PPP3R1, TIAM1, IGF1R, RGL3, TRIB2, GRK4, MGA, PAX5, ROR2, MAP3K14, MED13L, PTCH1, DNAH8, CCR4, TP63, GPC3, MINK1, STRADB, SMG1, HDLBP, AAK1, STK35,
NPR1, SNX19, LRP1B, TCF3, NR1H2, ARHGEF7, PRKD3, PDGFRA, ABL1, EIF4A1, CTNNB1, CEP43, IRF4, PTGS2, CCNT1, AGAP2-AS1, SMARCA4, FBXO43, PTEN, OBSCN, PRKDC, PCM1, MAPK8IP2, HSPA4, AXIN1,
MAPK4, ADAM28, TFRC, ADAMTS18, GRAMD1B, PDE4DIP, BAP1, ELN, STAT1, FOXO4, LRP1, PIP5K1A, HDAC8, LRP6, FMN2, STK36, ARID1A, PI4KA, ZNF423, TFDP1, TGFBR1, EPHB6, NRAS, ARHGDIB, ACACA,
PAXIP1, ITGB4, RECQL4, PRAME, MALT1, CDC42BPG, RBL1, MAK, TTBK1, EPHB2, ADGRG4, RAPGEF2, PIK3R1, NEK9, ARFGEF1, ANAPC5, STK32A, STK25, JAK1, TLR9, FGR, PLK3, HOXA9, ATP13A5, NCAM1,
ACVR1, LMO1, ROCK2, CLTC, TSC1, CTNNA2, GLG1, SPTAN1, RALGDS, PEAK1, MAP3K4, VCPIP1, SNRK, NUP98, ABCA3, PRKCH, APAF1, ZNF608, PRKCD, PLK2, MAP2K6, APC, TSHR, CSPP1, ARHGAP29,
CDC42BPB, COL14A1, ROBO2, ATM, NLRP1, HOXD11, KMT2C, MLH1, TP53, CPNE5, EP300, RB1, NCOA3, SCRIB, TFEB, ROR1, SIK3, GCK, NOTCH1, DFFB, TRPM8, JAK2, ITPR1, BAG6, CDC5L,
MECOM
